Organism: Homo sapiens
Source: Enrichr library DSigDB
Set type: genes related to a drug: targets, kinase assay hits, perturbation signatures and literature links
Resource: http://tanlab.ucdenver.edu/DSigDB/DSigDBv1.0/

Genes (12):
ADRA1A ADRA1B ADRA1D CACNA1C CYP2C19 CYP2C9 CYP2D6 MAPT MITF STK33 TDP1 TP53

Gene list: NIGULDIPINE TTD 00009672
